Relations of Homo sapiens JAK2 in curated interaction databases, through Pathway Commons

JAK2 interacts with ABL1 (HPRD) [PMID 9111318]; AGTR1 (BioGRID/HPRD) [PMID 7746328, 11152457]; ALK (IntAct/BioGRID) [PMID 14968112]; AMY1A (BioGRID) [PMID 33961781]; AMY1B (BioGRID) [PMID 33961781]; AMY1C (BioGRID) [PMID 33961781]; ARHGAP18 (BioGRID) [PMID 33961781]; ARL11 (IntAct/BioGRID) [PMID 27229929]; ASB2 (BioGRID) [PMID 21119685]; ASS1 (IntAct/BioGRID) [PMID 21988832]; BACH1 (BioGRID) [PMID 33961781]; BCR (HPRD) [PMID 12370803]; BPIFA2 (BioGRID) [PMID 33961781]; BRCA1 (IntAct/BioGRID/HPRD) [PMID 11163768]; CALM1 (BioGRID) [PMID 12626508]; CALM2 (BioGRID) [PMID 12626508]; CALM3 (BioGRID) [PMID 12626508]; CBL (BioGRID) [PMID 28676638]; CCR2 (HPRD) [PMID 9670957]; CCR5 (BioGRID/HPRD) [PMID 11278738, 11591716]; CDKN1B (IntAct/BioGRID) [PMID 21423214]; CISH (BioGRID) [PMID 34989544]; CLSPN (BioGRID) [PMID 36736316]; CRLF2 (HPRD) [PMID 10872831, 20974963]; CSF2RB (IntAct/BioGRID/HPRD) [PMID 7527392, 7602114, 7775438, 7896837, 10772872, 16437163 and 2 more].
JAK2 interacts with CSF3R (HPRD) [PMID 7775438]; CST2 (BioGRID) [PMID 33961781]; CTLA4 (BIND/BioGRID/HPRD) [PMID 10842319]; CUL4A (BioGRID) [PMID 30945288]; CUL4B (BioGRID) [PMID 30945288]; CXCR4 (BioGRID/HPRD) [PMID 10506573]; DNAJA3 (BIND/BioGRID/HPRD) [PMID 11679576]; DTX3L (BioGRID) [PMID 24886089]; EGFR (IntAct/BioGRID/HPRD) [PMID 9363897, 10358079, 16273093, 23838182, 24240702]; ELP2 (BioGRID/HPRD) [PMID 10954736]; EMD (IntAct/BioGRID) [PMID 25852190]; EPOR (BioGRID/HPRD) [PMID 8343951, 11779507, 14982882]; ERBB2 (BioGRID/HPRD) [PMID 10938266, 11940572]; ERBB3 (IntAct/BioGRID) [PMID 16273093]; EZH2 (BioGRID) [PMID 24469040]; FES (HPRD) [PMID 8631962]; FGFR1 (BioGRID) [PMID 20388777]; FYN (BioGRID/HPRD) [PMID 10551884]; G3BP1 (IntAct) [PMID 15743820]; GHR (BioGRID/HPRD) [PMID 7540178, 8063815, 10502458, 21347402, 24280222]; GOLPH3 (BioGRID) [PMID 29713848]; GRB10 (BioGRID/HPRD) [PMID 9632636]; GRB2 (IntAct/BioGRID/HPRD) [PMID 7500025, 8536716, 8950973, 17474147]; GTF2I (BioGRID/HPRD) [PMID 9837922, 11313464]; H3-4 (BioGRID) [PMID 19783980].
JAK2 interacts with H3C13 (BioGRID) [PMID 21689637]; H3C14 (BioGRID) [PMID 21689637]; H3C15 (BioGRID) [PMID 21689637]; HDAC6 (BioGRID) [PMID 26775640]; HES1 (BioGRID/HPRD) [PMID 15156153, 20545770, 21078177]; HES5 (BioGRID/HPRD) [PMID 15156153]; HMMR (BioGRID) [PMID 33961781]; HNRNPL (BioGRID) [PMID 28611215]; HSFY1 (IntAct/BioGRID) [PMID 27229929]; HSFY2 (IntAct/BioGRID) [PMID 27229929]; HSP90AA1 (BioGRID) [PMID 20353823]; HSP90AB1 (BioGRID) [PMID 20353823]; HSPA8 (BioGRID/HPRD) [PMID 11679576]; HTR2A (BioGRID/HPRD) [PMID 9169451]; IFNGR1 (BioGRID/HPRD) [PMID 7499845, 7673114, 21689637]; IFNGR2 (BioGRID/HPRD) [PMID 7514165, 7673114]; IGF1R (BioGRID/HPRD) [PMID 10747872, 15044591]; IKBKG (IntAct/BioGRID) [PMID 20098747]; IL12RB2 (BIND/BioGRID/HPRD) [PMID 9038232, 10198225]; IL23R (HPRD) [PMID 12023369]; IL2RB (BioGRID) [PMID 9553136]; IL2RG (BioGRID) [PMID 8041779]; IL3RA (HPRD) [PMID 15988755]; IL4R (BioGRID/HPRD) [PMID 8609418, 10358772]; IL5RA (IntAct/BioGRID/HPRD) [PMID 9516124, 11823534].
JAK2 interacts with IL6ST (BioGRID) [PMID 7896787, 8174677, 8272873, 9388212]; INSR (BioGRID/HPRD) [PMID 8912646, 12456798]; IRS1 (BioGRID/HPRD) [PMID 9492017, 11208867, 12674509, 12960006, 15316008, 17565041]; IRS2 (HPRD) [PMID 12674509, 12960006, 15316008]; JAK1 (IntAct/BioGRID) [PMID 26175413, 32001089]; JAK3 (BioGRID/HPRD) [PMID 11585385, 12207328]; JCHAIN (BioGRID) [PMID 33961781]; JOSD1 (BioGRID) [PMID 34326465]; KIT (BioGRID/HPRD) [PMID 7527392, 8611693, 9355737]; KPNB1 (IntAct/BioGRID) [PMID 25852190]; LDOC1 (BioGRID) [PMID 30634502]; LEPR (IntAct/HPRD) [PMID 8608603, 9092791, 11585385, 12657512, 12706299]; LMO4 (BioGRID) [PMID 15677447]; LNX1 (BioGRID) [PMID 30634502]; LYN (BioGRID/HPRD) [PMID 9573010]; MAP3K5 (BioGRID) [PMID 19287004]; MDK (HPRD) [PMID 9452495]; MPL (IntAct/BioGRID/HPRD) [PMID 10979953, 24931576, 30755420]; MST1R (HPRD) [PMID 14982882]; MUC5B (BioGRID) [PMID 33961781]; MUC7 (BioGRID) [PMID 33961781]; NAP1L1 (IntAct/BioGRID) [PMID 25852190]; NCK1 (IntAct) [PMID 17474147]; NFKBIA (HPRD) [PMID 11493922]; NPM1 (IntAct) [PMID 14968112].
JAK2 interacts with OPTN (BioGRID) [PMID 34707127]; OSMR (HPRD) [PMID 10586060]; PARP9 (BioGRID) [PMID 23487038]; PBK (BioGRID) [PMID 33961781]; PDGFRB (HPRD) [PMID 8657151]; PIK3R1 (IntAct/BioGRID/HPRD) [PMID 8702385, 10026141, 12706299, 16135792, 17474147]; PKD1 (HPRD) [PMID 12007403]; PKM (IntAct) [PMID 24606918]; PLCG1 (IntAct/BioGRID) [PMID 14978237, 17474147]; PLCG2 (HPRD) [PMID 14978237]; PPIA (BioGRID/HPRD) [PMID 12668872]; PPIB (BioGRID) [PMID 33961781]; PPP1CC (IntAct/BioGRID) [PMID 21382349]; PPP2CA (HPRD) [PMID 11440634]; PPP2R1B (BioGRID/HPRD) [PMID 11440634]; PPP2R5A (HPRD) [PMID 8702385]; PRLR (BioGRID/HPRD) [PMID 7508935, 7534288, 7537736, 7592639, 9099911, 9202403 and 4 more]; PRMT5 (IntAct/BioGRID/HPRD) [PMID 10531356, 21316606]; PTAFR (BioGRID/HPRD) [PMID 14500680]; PTK2 (BioGRID/HPRD) [PMID 9553131, 10925297]; PTK2B (BioGRID/HPRD) [PMID 11818507]; PTPN1 (IntAct/BioGRID/HPRD) [PMID 11694501, 11970898, 15821101, 21806020]; PTPN11 (BioGRID/HPRD) [PMID 7559603, 8598196, 8639815, 8912646, 8995399, 9442080 and 2 more]; PTPN12 (BioGRID/HPRD) [PMID 11731619]; PTPN6 (BioGRID/HPRD) [PMID 8943354, 10772872].
JAK2 interacts with PTPRC (HPRD) [PMID 11201744]; PTPRJ (IntAct) [PMID 19167335]; RAF1 (BioGRID/HPRD) [PMID 8876196]; RASSF2 (BioGRID) [PMID 36736316]; RBMX (IntAct/BioGRID) [PMID 21988832]; RCN1 (IntAct/BioGRID) [PMID 25852190]; RNF123 (BioGRID) [PMID 29676528]; ROCK2 (IntAct) [PMID 30413785]; RPS27A (IntAct) [PMID 19620960]; SH2B1 (IntAct/BioGRID/HPRD) [PMID 9343427, 12370803, 12551917, 15316008, 15767667, 17565041 and 1 more]; SH2B2 (IntAct/BioGRID/HPRD) [PMID 10374881, 10872802, 15767667]; SH2B3 (BioGRID) [PMID 36578217]; SHC1 (BioGRID/HPRD) [PMID 7535773, 7628388, 8808687, 9126968, 9484913]; SIRPA (BioGRID/HPRD) [PMID 10842184, 20826546]; SKP2 (BioGRID) [PMID 21119685]; SLC2A1 (IntAct/BioGRID) [PMID 25852190]; SOCS1 (IntAct/BioGRID/HPRD) [PMID 9202126, 9344848, 10064597, 10421843, 10455112, 10630404 and 12 more]; SOCS3 (IntAct/BioGRID/HPRD) [PMID 9344848, 10421843, 10514492, 10882725, 11314018, 14517242 and 7 more]; SPRR3 (BioGRID) [PMID 33961781]; SRC (IntAct/BioGRID) [PMID 21075308]; STAM (BioGRID/HPRD) [PMID 9133424]; STAM2 (BioGRID/HPRD) [PMID 10899310]; STAP2 (HPRD) [PMID 12540842]; STAT1 (IntAct/BioGRID/HPRD) [PMID 7657660, 14978237, 15284024, 19834108, 20353823, 24255956]; STAT2 (HPRD) [PMID 7746328].
JAK2 interacts with STAT3 (IntAct/BioGRID/HPRD) [PMID 9211920, 10925297, 12674509, 15156153, 15284024, 16306356 and 9 more]; STAT5A (BioGRID/HPRD) [PMID 7925280, 9047382, 9575217, 10770492, 34197875]; STAT5B (BioGRID/HPRD) [PMID 9047382, 9575217, 10770492, 12538627, 12674509, 16306356 and 1 more]; STRA6 (IntAct) [PMID 21368206]; TEC (BioGRID/HPRD) [PMID 9178903, 9473212]; TNFRSF1A (BioGRID/HPRD) [PMID 9510175, 18606683]; TOP3B (BioGRID) [PMID 35748872]; TRAF6 (BioGRID) [PMID 21988832]; TSHR (BioGRID/HPRD) [PMID 10809230]; TUB (BioGRID/HPRD) [PMID 10455176]; TYK2 (IntAct/HPRD) [PMID 14500680, 26175413]; UBA52 (IntAct) [PMID 19620960]; UBASH3B (HPRD) [PMID 12370296]; UBB (IntAct) [PMID 19620960]; UBC (IntAct) [PMID 19620960]; UBP1 (IntAct/BioGRID) [PMID 25852190, 33961781]; VAV1 (BioGRID/HPRD) [PMID 7530656, 9162069]; VCP (BioGRID/HPRD) [PMID 11087817]; VHL (BioGRID) [PMID 21685897, 32356150]; YES1 (HPRD) [PMID 8702385]; YWHAE (BioGRID) [PMID 36736316]; YWHAG (BioGRID) [PMID 36736316]; ZG16B (BioGRID) [PMID 33961781].
JAK2 is in a complex with CSF2 (IntAct) [PMID 9516124, 14681455, 15561601, 18692472, 23046136, 27396825]; CSF2RA (IntAct) [PMID 9516124, 12039028, 14681455, 15541651, 18692472, 23046136 and 1 more]; CSF2RB (IntAct) [PMID 9516124, 12039028, 14564341, 14681455, 15541651, 18692472 and 2 more]; IL12RB2 (CORUM) [PMID 9038232, 12039028, 12948519, 15541651]; PTAFR (CORUM) [PMID 14500680]; TYK2 (IntAct/CORUM) [PMID 1674604, 7638186, 7722452, 10899108, 11114383, 12023369 and 10 more].